Organism: Rattus norvegicus
Source: Gene Ontology annotations
Aspect: biological process
Evidence codes: IBA biological aspect of ancestor; IDA direct assay; IEA electronic annotation; IMP mutant phenotype; ISO sequence orthology; ISS sequence or structural similarity; TAS traceable author statement

Genes annotated directly (19):
- Fabp1: acts upstream of or within, ISO | involved in, IMP PMID:15035630
- Fabp9: involved in, IBA
- Slc27a4 (solute carrier family 27 member 4): acts upstream of or within, ISO | involved in, IEA; ISO
- Fabp4: involved in, ISS; ISO
- Mfsd2a (MFSD2 lysolipid transporter A, lysophospholipid): involved in, IEA; ISO
- LOC134486712 (platelet glycoprotein 4-like): involved in, IMP PMID:15848183; IMP PMID:9315741; ISO
- Cd36l1 (CD36 molecule like 1): involved in, IMP PMID:15848183; IMP PMID:9315741; ISO
- Cpt2 (carnitine palmitoyltransferase 2): involved in, TAS PMID:16615913; IEA
- Crot (carnitine O-octanoyltransferase): involved in, TAS PMID:11790793
- Pparg (peroxisome proliferator-activated receptor gamma): acts upstream of or within, ISO
- Apoe (apolipoprotein E): involved in, ISO
- Ucp2 (uncoupling protein 2): involved in, IEA; ISO
- Fabp3: involved in, IDA PMID:8573586; IBA; IEA; ISO
- Fabp5: involved in, ISO
- Cpt1b (carnitine palmitoyltransferase 1B): involved in, IDA PMID:11934665; IBA
- Fabp2: involved in, IDA PMID:16551626
- Plin2 (perilipin 2): acts upstream of or within, ISO
- Slc27a1 (solute carrier family 27 member 1): acts upstream of or within, ISO | involved in, ISO
- Cd36 (CD36 molecule): involved in, IMP PMID:15848183; IMP PMID:9315741; ISO

Further genes annotated to more specific terms (37):
Abcc1, Abcd1, Abcd2, Abcd3, Ace, Acsl1, Acsl3, Anxa1, Bdkrb2, Drd2, Drd3, Drd4, Kiss1r, Lhcgr, Nmb, Nmur2, Oc90, Pla2g10, Pla2g12a, Pla2g12b, Pla2g2a, Pla2g2c, Pla2g2d, Pla2g2e, Pla2g2f,
Pla2g3, Pla2g4a, Pla2g4f, Pla2g5, Pnpla8, Proca1, Rps6kb1, Slc25a20, Slc27a2, Slc27a5, Slc27a6, Slc2a1

GO term: long-chain fatty acid transport
The directed movement of a long-chain fatty acid into, out of or within a cell, or between cells, by means of some agent such as a transporter or pore. A long-chain fatty acid has an aliphatic tail containing 13 to 22 carbons.
Identifier: GO:0015909
Parent terms: is a fatty acid transport
Child terms with annotated genes: carnitine shuttle (3); long-chain fatty acid import into peroxisome (3); long-chain fatty acid import into cell (14); arachidonate transport (25)
